Organism: Mus musculus
Source: miEAA, miRTarBase mature

microRNAs (12):
mmu-miR-129-1-3p, mmu-miR-129-2-3p, mmu-miR-129-5p, mmu-miR-1896, mmu-miR-3064-5p, mmu-miR-3085-3p, mmu-miR-3087-3p, mmu-miR-3470b, mmu-miR-465a-5p, mmu-miR-465b-5p, mmu-miR-465c-5p, mmu-miR-590-3p

microRNA set: Veph1
